positive regulation of acute inflammatory response
Homo sapiens, Gene Ontology annotations

Any process that activates or increases the frequency, rate, or extent of an acute inflammatory response.

Identifier: GO:0002675
Synonyms: up regulation of acute inflammatory response; up-regulation of acute inflammatory response; upregulation of acute inflammatory response
Parent terms: is a regulation of acute inflammatory response; is a positive regulation of inflammatory response
Regulates: positively regulates acute inflammatory response
Child terms with annotated genes: positive regulation of acute inflammatory response to antigenic stimulus (5); positive regulation of acute inflammatory response to non-antigenic stimulus (2); positive regulation of fever generation (6)
Aspect: biological process
Evidence codes: IC inferred by curator; IDA direct assay; IEA electronic annotation; ISS sequence or structural similarity; NAS non-traceable author statement

Genes annotated directly (11):
- ADAM8 (ADAM metallopeptidase domain 8): involved in, ISS
- C2CD4A (C2 calcium dependent domain containing 4A): involved in, IDA (occurs in endothelial cell) PMID:15527968
- C2CD4B (C2 calcium dependent domain containing 4B): involved in, IDA (occurs in endothelial cell) PMID:15527968
- CREB3L3 (cAMP responsive element binding protein 3 like 3): involved in, NAS PMID:16469704
- IL6 (interleukin 6): involved in, IDA PMID:2444978
- IL6ST (interleukin 6 cytokine family signal transducer): involved in, IC PMID:8999038
- MIR92A1 (microRNA 92a-1): involved in, ISS (occurs in heart)
- NPY5R (neuropeptide Y receptor Y5): involved in, IEA
- OSM (oncostatin M): involved in, IC PMID:8999038
- OSMR (oncostatin M receptor): involved in, IC PMID:8999038
- TAC1 (tachykinin precursor 1): involved in, IEA

Further genes annotated to more specific terms (13):
- ZP3 (zona pellucida glycoprotein 3)
- PARK7 (Parkinsonism associated deglycase)
- TNFRSF11A (TNF receptor superfamily member 11a)
- TNF (tumor necrosis factor)
- TNFSF11 (TNF superfamily member 11)
- CCR7 (C-C motif chemokine receptor 7)
- PTGS2 (prostaglandin-endoperoxide synthase 2)
- BTK (Bruton tyrosine kinase)
- HLA-E (major histocompatibility complex, class I, E)
- PTGER3 (prostaglandin E receptor 3)
- FFAR2 (free fatty acid receptor 2)
- IL1B (interleukin 1 beta)
- FFAR3 (free fatty acid receptor 3)
